# Thrombocytopenic purpura

Organism: Homo sapiens
Source: DisGeNET, all sources
Class: Disease or Syndrome

Score 0.1 to 0.3 (1):
ADAMTS13

Score below 0.1, mostly text-mined (14):
VWF CD40LG MPL AQP4 CTLA4 FCGR2B GATA3 GP1BB IFNG IL1RN IL6 IL17A STAT5B TGFB1

UMLS: C0857305
